Organism: Mus musculus
Source: miEAA, NPInter mature

microRNAs (20):
mmu-miR-135a-5p, mmu-miR-135b-5p, mmu-miR-1961, mmu-miR-196a-5p, mmu-miR-196b-5p, mmu-miR-204-5p, mmu-miR-211-5p, mmu-miR-28a-5p, mmu-miR-296-5p, mmu-miR-34b-5p, mmu-miR-34c-5p, mmu-miR-379-5p, mmu-miR-411-3p, mmu-miR-449a-5p, mmu-miR-449b, mmu-miR-449c-5p, mmu-miR-708-5p, mmu-miR-7670-3p, mmu-miR-874-3p, mmu-miR-98-5p

microRNA set: Marcksl1-ps4
